mmu-miR-208a-3p
Mus musculus, DIANA-TarBase v9

Targets supported by HITS-CLIP (12):
Ecpas Terf2ip Cul2 Dcaf12 Tspan12 Trmt5 Ppp2r2d Abca1 Setd1a Casz1 Fzd8 Tmem64
